Organism: Rattus norvegicus
Source: Gene Ontology annotations
Aspect: biological process
Evidence codes: IEA electronic annotation; ISO sequence orthology

Genes annotated directly (2):
- Slc39a14 (solute carrier family 39 member 14): involved in, IEA; ISO
- Slc30a10 (solute carrier family 30, member 10): involved in, IEA; ISO

Further genes annotated to more specific terms (4):
- Atp2c1 (ATPase secretory pathway Ca2+ transporting 1)
- Slc11a2 (solute carrier family 11 member 2)
- Slc11a1 (solute carrier family 11 member 1)
- Slc39a8 (solute carrier family 39 member 8)

GO term: manganese ion homeostasis
Any process involved in the maintenance of an internal steady state of manganese ions within an organism or cell.
Identifier: GO:0055071
Parent terms: is a monoatomic cation homeostasis; is a inorganic ion homeostasis
Child terms with annotated genes: intracellular manganese ion homeostasis (5)
